GO term: exonucleolytic trimming to generate mature 3'-end of 5.8S rRNA from tricistronic rRNA transcript (SSU-rRNA, 5.8S rRNA, LSU-rRNA)
Species: Macaca mulatta
Database: Gene Ontology annotations
Description: Exonucleolytic digestion of a pre-rRNA molecule to generate the mature 3'-end of a 5.8S rRNA molecule derived from an originally tricistronic pre-rRNA transcript that contained the Small Subunit (SSU) rRNA, the 5.8S rRNA, and the Large Subunit (LSU) rRNA in that order from 5' to 3' along the primary transcript.
Identifier: GO:0000467
Parent terms: is a rRNA 3'-end processing; part of maturation of 5.8S rRNA from tricistronic rRNA transcript (SSU-rRNA, 5.8S rRNA, LSU-rRNA)
Aspect: biological process
Evidence codes: IBA biological aspect of ancestor; IEA electronic annotation

Genes annotated directly (1):
- EXOSC10 (exosome component 10): involved in, IBA; IEA

Genes annotated directly: involved in, IBA (10):
A0A5F7ZBM1, EXOSC1, ERI3, EXOSC3, ERI1, EXOSC2, ERI2, EXOSC7, EXOSC8, EXOSC9
